# autophagosome maturation (GO:0097352)

Organism: Drosophila melanogaster
Source: FlyEnrichr library GO Biological Process 2018
Set type: genes annotated to a Gene Ontology biological process

Genes (20):
cac car dor Epg5 fab1 lft lt Snap29 stj Syx17 TER94 Trpml Vamp7 Vha100-1 Vps11 Vps16A Vps25 Vps28 Vps39 Vps4
